Organism: Rattus norvegicus
Source: Rat Genome Database disease ontology annotations
Evidence codes: IEP expression pattern; IMP mutant phenotype; ISO sequence orthology

Genes annotated directly (9):
- Avp (arginine vasopressin): IEP PMID:17443128
- Grin1 (glutamate ionotropic receptor NMDA type subunit 1): treatment, IEP PMID:23242725
- Grin2a (glutamate ionotropic receptor NMDA type subunit 2A): treatment, IEP PMID:23242725
- Grin2b (glutamate ionotropic receptor NMDA type subunit 2B): treatment, IEP PMID:23242725
- Il6 (interleukin 6): treatment, IEP PMID:37112606
- Ngf (nerve growth factor): ISO PMID:8727238
- Ntrk2 (neurotrophic receptor tyrosine kinase 2): treatment, IMP PMID:24899712
- Tnf (tumor necrosis factor): treatment, IEP PMID:37112606
- Tph2 (tryptophan hydroxylase 2): treatment, ISO PMID:30059533

Further genes annotated to more specific terms (23):
Nr3c2, Arc, Oprk1, Pomc, Gdnf, Egr1, Trpv1, Per2, Fos, Fyn, Gria1, Gfra1, Oprm1, Cartpt, Src, Bad, Pnoc, Galr1, Bdnf, Slc1a2, Dbi, Oprd1, Creb1

Disease: opiate withdrawal syndrome
This disorder is defined by signs and symptoms related to abrupt or gradual stoppage of opiate use. The signs and symptoms include strong cravings, sweating, nausea, vomiting, irritation, anxiety, muscle pain, dilated pupils and insomnia.
Identifier: DOID:9004965
Synonyms: narcotic withdrawal syndrome; opiate withdrawal disorder; opioid withdrawal syndrome
Parent terms: is a withdrawal disorder; is a Narcotic-Related Disorders
Child terms with annotated genes: morphine withdrawal syndrome (25)
